# CD80

Organism: Homo sapiens
Source: miEAA, NPInter mature

microRNAs (9):
- hsa-miR-148b-3p
- hsa-miR-137-3p
- hsa-miR-494-3p
- hsa-miR-580-3p
- hsa-miR-224-3p
- hsa-miR-3148
- hsa-miR-186-3p
- hsa-miR-944
- hsa-miR-522-3p
